MP_REDUCED_AMPA_MEDIATED_SYNAPTIC_CURRENTS
Mus musculus, MSigDB 2026.2.Mm, Mammalian Phenotype Ontology

reduction in the measured amplitude, current density or duration of response to stimulation of AMPA receptors

Exact source: MP:0011003

Members (10):
Cacng2 Dlg4 Gria1 Grin1 Kalrn Mapk8ip2 Nlgn3 Rps6ka3 Shisa7 Shisa9
